Cotyledon
Homo sapiens, Enrichr library Jensen TISSUES

Set type: genes or proteins expressed in a tissue or cell type
Resource: http://tissues.jensenlab.org/

Genes (19):
- ACAA1 (acetyl-CoA acyltransferase 1)
- ACAA2 (acetyl-CoA acyltransferase 2)
- ACAT1 (acetyl-CoA acetyltransferase 1)
- ACAT2 (acetyl-CoA acetyltransferase 2)
- BRAT1 (BRCA1 associated ATM activator 1)
- CLYBL (citramalyl-CoA lyase)
- CSTL1 (cystatin like 1)
- DNAI7 (dynein axonemal intermediate chain 7)
- FAHD1 (FAH domain containing oxaloacetate decarboxylase 1)
- FASTKD4 (FASTK mitochondrial RNA regulator 4)
- HADHB (hydroxyacyl-CoA dehydrogenase trifunctional multienzyme complex subunit beta)
- LGMN (legumain)
- LSG1 (large 60S subunit nuclear export GTPase 1)
- MDH2 (malate dehydrogenase 2)
- OLAH (oleoyl-ACP hydrolase)
- PITPNM3 (PITPNM family member 3)
- POLR3E (RNA polymerase III subunit E)
- RBM27 (RNA binding motif protein 27)
- ZDHHC22 (zDHHC palmitoyltransferase 22)
